Organism: Rattus norvegicus
Source: Rat Genome Database disease ontology annotations
Evidence codes: ISO sequence orthology

Genes annotated directly (1):
- Tctn2 (tectonic family member 2): ISO from OMIM; ISO from ClinVar PMID:16199547

Disease: Meckel syndrome 8
A Meckel syndrome that has material basis in an autosomal recessive mutation of the TCTN2 gene on chromosome 12q24.31.
Identifier: DOID:0070122
Synonyms: Meckel-Gruber syndrome, type 8; Meckel syndrome type 8; MKS8
Parent terms: is a Meckel syndrome
